Disease: psoriasis 1
Species: Danio rerio
Database: Alliance of Genome Resources disease annotations
Description: A psoriasis that has material basis in variation in the HLA-C gene on chromosome 6p21.33.
Identifier: DOID:0111286
Synonyms: PSORIASIS 1, SUSCEPTIBILITY TO; Psoriasis Susceptibility 1; PSORS1
Parent terms: is a psoriasis
Evidence codes: IEA electronic annotation

Associated genes (8):
- mhc1uba (major histocompatibility complex class I UBA): implicated via orthology, IEA based on HLA-C (Hsa)
- mhc1uma (major histocompatibility complex class I UMA): implicated via orthology, IEA based on HLA-C (Hsa)
- mhc1zba (major histocompatibility complex class I ZBA): implicated via orthology, IEA based on HLA-C (Hsa)
- mhc1zca (major histocompatibility complex class I ZCA): implicated via orthology, IEA based on HLA-C (Hsa)
- mhc1zda (major histocompatibility complex class I ZDA): implicated via orthology, IEA based on HLA-C (Hsa)
- mhc1zea (major histocompatibility complex class I ZEA): implicated via orthology, IEA based on HLA-C (Hsa)
- mhc1zfa (major histocompatibility complex class I ZFA): implicated via orthology, IEA based on HLA-C (Hsa)
- mhc1zja (major histocompatibility complex class I ZJA): implicated via orthology, IEA based on HLA-C (Hsa)
